male gonad development
Canis lupus familiaris, Gene Ontology annotations

The process whose specific outcome is the progression of the male gonad over time, from its formation to the mature structure.

Identifier: GO:0008584
Synonyms: testicular development; testis development
Parent terms: is a gonad development; part of development of primary male sexual characteristics
Child terms with annotated genes: Sertoli cell differentiation (3); seminiferous tubule development (1)
Aspect: biological process
Evidence codes: IBA biological aspect of ancestor; IEA electronic annotation

Genes annotated directly (2):
- SRD5A1 (steroid 5 alpha-reductase 1): involved in, IBA
- AR (androgen receptor): involved in, IBA

Genes annotated directly: involved in, IEA (25):
- UTF1 (undifferentiated embryonic cell transcription factor 1)
- REN (renin)
- COL9A3 (collagen type IX alpha 3 chain)
- GATA6 (GATA binding protein 6)
- WNT5A (Wnt family member 5A)
- WNT2B (Wnt family member 2B)
- KITLG (KIT ligand)
- INHBA (inhibin subunit beta A)
- KIT (KIT proto-oncogene, receptor tyrosine kinase)
- SIX4 (SIX homeobox 4)
- WT1 (WT1 transcription factor)
- FGF9 (fibroblast growth factor 9)
- ADAM18 (ADAM metallopeptidase domain 18)
- BIK (BCL2 interacting killer)
- ACE (angiotensin I converting enzyme)
- GATA1 (GATA binding protein 1)
- DNAAF11 (dynein axonemal assembly factor 11)
- TFAP2C (transcription factor AP-2 gamma)
- TGFB2 (transforming growth factor beta 2)
- GJA1 (gap junction protein alpha 1)
- FSHR (follicle stimulating hormone receptor)
- GATA3 (GATA binding protein 3)
- GATA4 (GATA binding protein 4)
- NKX3-1 (NK3 homeobox 1)
- ZFP42 (ZFP42 zinc finger protein)

Genes annotated directly: involved in, IBA; IEA (20):
A0A8I3NGL4 LOC486076 LOC119877581 LOC119872887 SRD5A2 LOC119876498 ADAM1A LOC482849 ADAM21 ADAM2 ADAM20 LHCGR A0A8I3N5M8 LOC607729 A0A8I3S364 A0A8I3QCN3 LOC475575 ADAM29 LOC119869018 A0A8I3S664

Further genes annotated to more specific terms (4):
- SOX9 (SRY-box transcription factor 9)
- ING2 (inhibitor of growth family member 2)
- RARA (retinoic acid receptor alpha)
- RAB13 (RAB13, member RAS oncogene family)
